# renal proximal tubule

Organism: Mus musculus
Source: TISSUES (Jensen lab), knowledge channel; confidence from 1 to 5
Aspect: BrendaTissueOBO

The convoluted portion of the vertebrate nephron that lies between Bowman's capsule and the loop of Henle and functions especially in the resorption of sugar, sodium and chloride ions, and water from the glomerular filtrate.

Genes annotated directly (1):
- Vegfc (vascular endothelial growth factor C): confidence 4, UniProtKB-RC

Identifier: BTO:0001498
Parent terms: part of renal tubule
